thrombophilia due to thrombin defect
Mus musculus, Alliance of Genome Resources disease annotations

A thrombophilia characterized by recurrent thrombophilia that has material basis in heterozygous mutation in F2 on chromosome 11p11.2.

Identifier: DOID:0111907
Synonyms: hyperprothrombinemia; prothrombin G20210a thrombophilia; prothrombin-related thrombophilia; prothrombin thrombophilia; THPH1; thrombophilia due to factor 2 defect
Parent terms: is a autosomal dominant disease; is a thrombophilia
Evidence codes: IEA electronic annotation

Associated genes (4):
- F13a1 (coagulation factor XIII, A1 subunit): implicated via orthology, IEA based on F13A1 (Hsa)
- F2 (coagulation factor II): implicated via orthology, IEA based on F2 (Hsa)
- Habp2 (hyaluronic acid binding protein 2): implicated via orthology, IEA based on HABP2 (Hsa)
- Mthfr (methylenetetrahydrofolate reductase): implicated via orthology, IEA based on MTHFR (Hsa)
